Organism: Homo sapiens
Source: DisGeNET, all sources
Class: Neoplastic Process

Score 0.3 or more (6):
- EZH2 (enhancer of zeste 2 polycomb repressive complex 2 subunit)
- CD274 (CD274 molecule)
- JAK2 (Janus kinase 2)
- CDK2 (cyclin dependent kinase 2)
- TP53 (tumor protein p53)
- PRDM11 (PR/SET domain 11)

Score 0.1 to 0.3 (24):
- SMURF2 (SMAD specific E3 ubiquitin protein ligase 2)
- ALK (ALK receptor tyrosine kinase)
- BCL2 (BCL2 apoptosis regulator)
- BCL6 (BCL6 transcription repressor)
- CD19 (CD19 molecule)
- MS4A1 (membrane spanning 4-domains A1)
- TNFRSF8 (TNF receptor superfamily member 8)
- CDKN2A (cyclin dependent kinase inhibitor 2A)
- DDIT3 (DNA damage inducible transcript 3)
- IGH (immunoglobulin heavy locus)
- IL10 (interleukin 10)
- MME (membrane metalloendopeptidase)
- MYC (MYC proto-oncogene, bHLH transcription factor)
- MYD88 (MYD88 innate immune signal transduction adaptor)
- PIK3CA (phosphatidylinositol-4,5-bisphosphate 3-kinase catalytic subunit alpha)
- PIK3CB (phosphatidylinositol-4,5-bisphosphate 3-kinase catalytic subunit beta)
- PIK3CD (phosphatidylinositol-4,5-bisphosphate 3-kinase catalytic subunit delta)
- PIK3CG (phosphatidylinositol-4,5-bisphosphate 3-kinase catalytic subunit gamma)
- STAT3 (signal transducer and activator of transcription 3)
- MALT1 (MALT1 paracaspase)
- SMUG1 (single-strand-selective monofunctional uracil-DNA glycosylase 1)
- FOXP1 (forkhead box P1)
- KRT20 (keratin 20)
- MIR155 (microRNA 155)

Score below 0.1, mostly text-mined (474):
CCND1, MGMT, CXCR4, AKT1, CD79B, IRF4, TNF, CARD11, PRDM1, BTK, FCGR3A, AICDA, MIR21, GSTP1, IL2, MCL1, ABCB6, FOXP3, H3P10, ALB, BIRC3, ATM, CCND3, CD22, CD40,
ERCC2, FHIT, GBA1, MET, NPR2, PTEN, SLC16A1, VEGFA, BCL10, ABCG2, HDAC6, PWWP3A, B2M, CMA1, CREBBP, DAPK1, EP300, FOXO1, LMO2, MDM2, NRAS, ABCB1, PRKAR1A, MAPK3, PTPN6,
SYK, TCL1A, CDR3, TP63, MCAT, MCTS1, RTEL1, ACKR3, BACH2, GCSAM, MEF2B, BIRC5, FAS, ARR3, BCL2A1, CASP1, CASR, CD58, CD70, CDK9, CDKN1C, CXADR, ETS1, MTOR, GSTM1,
IRF8, IL2RA, IL6, ISG20, JAK1, LIG4, SMAD1, MTHFR, NCAM1, NEK2, NOS1, NOS2, PDE4B, PIM1, PLK1, REL, RPE65, SDC1, SPG7, SPIB, SPN, TXN, UVRAG, XRCC1, SOCS1,
CES2, CFLAR, PDLIM7, S1PR2, TCL1B, NR1I3, TRIM13, IKZF1, CKAP4, KDM6B, TBC1D9, HPGDS, IGHV3-69-1, IRAK4, TET2, IL21, VTCN1, PARP9, KLHL6, MTDH, SERPINA9, ZC3H12D, MALAT1, MIR146A, MIR15A,
MIR224, MIR23A, MIR34A, MIR17HG, CXADRP1, LOC102723407, LOC102724971, ABL2, ABO, ACTB, AHR, ALDH1A1, AMPD1, ANXA5, RHOA, ARNT, BCL2L2, BCL3, BCL7A, BCR, BDNF, BRAF, BTG1, BUB1B, BYSL,
CASP3, CASP9, RUNX3, CCND2, CCNE1, CCNT1, CD27, CD28, CD37, CD38, CD59, CD79A, ADGRE5, CDK1, CDH11, CDK4, CDK6, CDKN1A, CDKN1B, CDKN2B, CDS1, FOXN3, CCR8, CNC2, CRP,
CSF1R, CSF2, CTNNB1, CYP1A1, CYP17A1, DNMT1, DOCK2, DUSP4, E2F1, S1PR1, ELF3, ENO2, EPHX1, ESR1, ESR2, ETFA, ETV6, FABP7, FASN, FBP1, FCGR2A, FOXM1, FLI1, FLT1, KDSR,
GABPA, GATA2, GLI1, GOT2, XCR1, GPX4, GSTT1, H2AX, HGF, HIC1, HIF1A, HLA-B, HLA-C, HLA-DRB1, NR4A1, TLX1, HSP90AA1, MRPL58, IDH1, IDH2, IFNG, IGF1, JCHAIN, IKBKB, IL1A,
IL4, IL9, IL10RA, IL17A, CXCL10, IRAK1, IRF1, ITPR2, JAK3, KDR, KIF2A, KRAS, LAG3, LAMP1, LAMC2, LEPR, LGALS1, LGALS3, LMNA, LTA, MXD1, MAD2L1, MAL, MAP4, MDM4,
CIITA, CXCL9, MLH1, KMT2A, FOXO4, MSH3, MSN, MST1R, MT-CO2, MTR, MUC1, MXI1, NBN, NUCLEOLIN, NEDD8, NFATC1, NFE2L2, NFKB1, NOTCH1, NOTCH2, NOTCH3, NT5E, NTRK1, P2RY1, PCNA,
PDCD1, PDK1, PDPK1, PLAGL1, PLCG2, PMAIP1, POLD1, POU2F2, PPA1, PRKAA2, LGMN, PSMB9, PTGS2, PTPRC, PTPRD, PTPRJ, RAD1, RANGAP1, RBL1, RDX, BRD2, CCL2, CCL5, CCL13, CCL18,
CXCL12, SLC7A4, SLC8A1, SLC22A2, SMO, SPP1, SPRR1A, SRM, STAT1, MAP3K7, TAP2, TAT, ZEB1, TRA, TRB, TRBV20OR9-2, NKX2-1, TLE1, TNFAIP3, TNFRSF1B, TPM3, NR2C2, UCHL1, VAV1, EZR,
VIM, WRN, XBP1, XPO1, YY1, ZAP70, ZBTB17, NR4A3, MLLT10, KMT2D, PICALM, SPOP, NR0B2, CUL4B, NCOA1, EIF4G3, RIPK1, TNFSF10, TNFRSF6B, FADD, HDAC3, PER3, ARHGEF7, MBD2, BTRC,
SOCS3, HIP1R, AIP, PIAS2, SLC16A4, SLC16A3, CD163, SLIT2, KL, NCR2, PRDX6, WTAP, SMAD5-AS1, HDAC9, USP34, KMT2B, HDAC4, BCLAF1, MTSS1, KEAP1, BCL2L10, RAD50, EBI3, PRMT5, MAD2L2,
CIB2, CIB1, BATF, CXCL13, MRPL28, TNFSF13B, HSPH1, SUB1, IL24, CHEK2, CD300A, KDM1A, SPART, SIK2, DICER1, SIRT1, PRAME, PHGDH, AGO2, EML4, IGHV3OR16-7, IGHV4-34, IGHV3-52, NXT1, IL21R,
F11R, ASCC1, LEF1, CRBN, MZB1, IL23A, IL17D, PRKAG3, PARP14, NLRP2, CCAR1, EXOC2, MYDGF, PCDH10, SLAMF7, GAS5, NSD1, GMCL1, P2RY12, RNF34, ELL3, PDCD1LG2, MPIG6B, DOCK8, DOHH,
MIXL1, KDM2B, HAVCR2, CHRDL1, DNER, NAPRT, RASGRP4, MSI2, IL31RA, CD109, IL34, COMMD1, DTX3L, BTLA, UBR1, KLHDC8B, IL27, NEAT1, FIRRE, TSPAN33, ZACN, MIR10A, MIR142, MIR144, MIR16-1,
MIR195, MIR197, MIR214, MIR22, MIR221, MIR222, MIR27A, MIR27B, MIR31, MIR451A, MIR494, MIR497, D2HGDH, HULC, HOTAIR, MIR1234, BCL2L2-PABPN1, MIR4638, PANDAR, LUNAR1, MTCO2P12, MNS16A, H3P9, H3P40

Disease: Adult Diffuse Large B-Cell Lymphoma
UMLS: C1332201
